Transcription factor: ZNF768 (zinc finger protein 768)
Species: Homo sapiens
Database: TFLink, small- and large-scale evidence

Targets (1118):
AACS, ABCB9, ABCC3, ABCG4, ABHD12, ACACB, ACBD6, ACLY, ACOX3, ACTA2, ACTN3, ACTN4, ADAM19, ADAMTSL5, ADCY6, ADCY7, ADCYAP1R1, ADD1, ADGRB2, ADGRE1, ADGRG1, ADNP, AHCYL1, AHSA1, AK8,
AKNA, AKT1S1, AKTIP, ALDH1B1, ALDH3B1, ALDH3B2, ALDH5A1, ALDH7A1, ALDOA, ALG10B, ALKBH2, ALPL, AMPD2, ANAPC15, ANGPTL6, ANKRD24, ANKRD46, ANO1, ANP32A, APBB1IP, APC, APOE, APOL2, APRT, ARHGAP26,
ARHGAP4, ARHGAP45, ARHGAP8, ARHGEF1, ARL11, ARMH1, ARMH3, ARPIN, ARPIN-AP3S2, ARRDC2, ASAH1, ASAP3, ASB2, ASPHD2, ASS1, ASXL1, ATAD1, ATF7IP, ATG14, ATG3, ATOSA, ATP8B3, ATR, AURKAIP1, B2M,
BBX, BCL2L12, BCL3, BCO2, BCR, BEAN1, BHLHE23, BICDL2, BIK, BMAL1, BMPR1B, BOLA1, BPIFB1, BRD2, BRF1, BRF2, BRPF1, BTBD19, BTBD6, BTG1, BUD31, C18orf54, C1orf167, C1orf52, C1QTNF6,
C3, CAB39L, CACNA1A, CACNA1G, CACNB1, CACNB4, CALCRL, CALR, CAMK2B, CAMKMT, CAND1, CAND2, CAP1, CAPN2, CARD10, CARD8, CASP10, CASTOR1, CASTOR3P, CATSPERD, CBX8, CCDC159, CCDC175, CCDC186, CCDC25,
CCDC33, CCDC6, CCDC61, CCDC7, CCDC85C, CCL22, CCM2, CCN5, CCNB1, CCNG1, CCNI2, CCP110, CCR10, CCR5, CD180, CD19, CD200R1, CD244, CD276, CD38, CD55, CD70, CD83, CD9, CDAN1,
CDC27, CDH16, CDH26, CDK11A, CDK5RAP1, CDK5RAP2, CDKN2C, CEACAM1, CEBPG, CEP112, CEP164, CEPT1, CERCAM, CES4A, CFAP298, CFAP298-TCP10L, CFAP52, CFAP68, CFDP1, CHD1L, CHGA, CHIT1, CHRNA3, CHRNA7, CHST12,
CIAO2A, CIB3, CIBAR2, CIITA, CILK1, CIT, CITED1, CLASP1, CLEC7A, CLECL1, CLIC5, CLIP2, CLIP4, CLK3, CLSPN, CLTB, CLTC, CNBD2, CNOT4, CNOT6L, CNP, CNTN2, CNTNAP1, COG8, COMMD2,
COMMD3, COMMD7, COQ8B, CORO7, COX16, COX6B1, CPNE5, CPNE9, CPT1C, CPVL, CRACR2A, CRADD, CREB3L4, CREB5, CREM, CRHR1, CRLF3, CRYBG2, CSF3R, CSK, CSNK1E, CSNK1G3, CTC1, CTSC, CTSS,
CUTC, CUZD1, CXorf58, CYB5R3, CYP1A1, CYP3A5, CYP4V2, CYRIB, CYSLTR1, CYTH3, CYTH4, DAAM1, DBR1, DDIAS, DEFB124, DEPDC1, DEPDC5, DGAT2, DGKE, DHRS13, DHRS3, DHX15, DHX58, DISP1, DLGAP4,
DLL3, DMAC2, DMAP1, DNAI4, DNAJA2, DNAJA3, DNAJB4, DNAJC25, DNAJC25-GNG10, DNAJC6, DNM2, DNMT3B, DOCK10, DOCK8, DOHH, DOK4, DOK7, DPAGT1, DPP4, DRAM2, DRC4, DRG2, DST, DTX4, DUSP10,
DUSP22, DUSP26, DYM, DYSF, DZIP1L, E2F2, EAPP, EBF1, ECE1, ECI2, EDN2, EED, EFCAB7, EHMT1, EIF1B, EIF3G, EIF4A3, EIF4E2, EIF4E3, ELF1, ELK4, ELMO1, EMILIN1, EML2, EMP1,
EMP2, ENPP3, ENTPD4, ERAL1, ERCC6, ESPN, ETHE1, ETV4, EVI5L, EXD3, EXOC3L1, EXOC3L4, EXOSC3, F5, FAF1, FAM110A, FAM222B, FBXO17, FBXO21, FBXO22, FCHO1, FCRL5, FDXACB1, FGFR2, FIBCD1,
FMC1, FNDC4, FOSB, FOSL2, FOXA3, FOXS1, FRA10AC1, FSCN3, FTH1, FUBP1, FUS, FXN, FZD4, GABARAPL1, GALNT16, GANC, GAR1, GAS2L2, GAS7, GATAD2B, GBA1, GCA, GCC1, GCKR, GCNT2,
GDF15, GDPD5, GFAP, GFI1B, GGT1, GHRH, GIPC1, GIPC2, GIT1, GLCE, GLIPR1L1, GLP2R, GMFG, GNAI2, GNG2, GNGT2, GORASP2, GOT2, GPATCH2, GPHA2, GPR183, GPR68, GRAMD1A, GRAMD1B, GRHPR,
GRIP2, GRK6, GRN, GSDME, GTF2H2C, GTPBP3, GVQW3, GYS1, GZF1, H2AC11, H2BC21, H4C1, HAUS7, HAUS8, HBD, HDAC11, HECW2, HGD, HGS, HIF1A, HK1, HM13, HMCN2, HMGA1, HMGN1,
HS6ST2, HSBP1, HSD17B2, HSD3B7, HTR4, ICAM4, IFI16, IFI30, IFI6, IFIH1, IFIT3, IGHA1, IGHMBP2, IGKV3D-20, IGLJ5, IGLV11-55, IGLV6-57, IGLV7-46, IGSF3, IL4R, IMMP2L, IMPDH1, IMPDH2, INPP4B, INPPL1,
INTS5, INTS6L, IPO9, IQSEC1, IRAG2, IRF2BP1, IRX6, ISG20, ITGA1, ITGA11, ITGA3, ITGA4, ITGA5, ITGAX, ITGB3BP, ITIH1, ITPK1, ITPKC, ITSN1, JADE2, JDP2, JOSD2, JRK, KANSL3, KANTR,
KCNG4, KCNH2, KCNMB1, KCNN3, KCNQ2, KCTD10, KCTD21, KDM2B, KHDRBS3, KIAA1671, KIAA1958, KLC3, KLHDC9, KLHL17, KLHL20, KLHL26, KLHL27, KLK10, KLK15, KMT2D, KPNB1, KPTN, KRABD3, KRT15, KRT4,
KRT7, KRTAP4-1, KSR1, LASP1, LBH, LCN8, LCP1, LDAF1, LDLRAP1, LGALS12, LIG1, LIMA1, LIMCH1, LINGO1, LITAF, LIX1, LLGL2, LMOD2, LNPEP, LONP1, LRFN1, LRFN3, LRP10, LRRC1, LRRC27,
LSM5, LTAP1, LTBP1, LUC7L2, LY86, LYSMD2, MAGI3, MAN1C1, MAN2A2, MAN2C1, MAP1LC3B2, MAP2K3, MAP2K4, MAP2K6, MAP4K2, MAP4K5, MAPK4, MARF1, MARK4, MASP1, MATK, MB, MBD4, MBD5, MBP,
MCCC1, MCCC2, MCM3AP, MCM5, MCOLN1, MCTP1, MED11, MED23, MED26, MFAP5, MFRP, MICAL2, MIER1, MILR1, MINK1, MIPEP, MISP, MMP28, MOB3A, MPLKIP, MPO, MPZ, MRPL13, MRPL34, MRPL44,
MRPL48, MRPS16, MSH4, MT-ND5, MTBP, MTFP1, MTHFD2L, MTR, MTUS1, MTUS2, MUCL1, MXI1, MYBL1, MYC, MYO15B, MYO18A, MYO9B, MYRF, NAA15, NADK, NAE1, NAGLU, NAPEPLD, NASP, NCF2,
NCKAP1L, NCOA2, NCOR2, NDE1, NDUFAF1, NDUFB4, NDUFB7, NDUFC1, NECTIN2, NEK6, NEMF, NEMP2, NHLRC4, NIBAN3, NIF3L1, NIP7, NIPSNAP1, NKAIN1, NKX2-1, NLRC4, NLRC5, NME1, NME2, NOCT, NOSIP,
NOX5, NOXA1, NR1H2, NR2C2, NR4A1, NRN1, NRTN, NSL1, NSMAF, NT5DC1, NT5DC4, NTF4, NUB1, NUMA1, NUP43, NXPH4, OAS2, OCIAD1, ODAD4, OPA3, OPALIN, OR4X1, OR6S1, ORC4, OSBPL2,
OSGIN1, OSM, OTOA, OTOF, OTOG, OTUD3, OTUD7B, OVOL3, P2RY6, P2RY8, PABPC1L, PACSIN3, PAFAH2, PAK1, PAM16, PAPLN, PAQR7, PARVG, PATL2, PCDH9, PCIF1, PCLAF, PCNX2, PCYT1A, PDE2A,
PDE4C, PDE4D, PDE8A, PDIA5, PDK1, PDK2, PDLIM7, PDXK, PELO, PEX5, PFAS, PFKFB4, PGBD3, PHACTR3, PHF14, PHF19, PHF21B, PHLDB1, PHOSPHO1, PHPT1, PHYHIP, PI4K2A, PIGQ, PIK3IP1, PIP5K1C,
PITPNB, PITPNC1, PKM, PLA2G6, PLAAT3, PLB1, PLCG2, PLEKHA1, PLEKHA2, PLEKHG1, PLEKHM1, PLIN5, PLK2, PLXDC1, PLXNA2, PLXNC1, PLXND1, PM20D2, PNPLA4, PNRC2, POC1A, POFUT1, POLDIP3, POLG, POLR3E,
POLRMT, POMGNT1, POU2AF1, POU2F1, PPA1, PPIL3, PPP1R14B, PPP1R16B, PPP1R1B, PPP2R2A, PPTC7, PRAM1, PRCP, PRELP, PREPL, PRH1, PRKACB, PRKCG, PRKCH, PRMT1, PRMT2IP, PRMT9, PRPF18, PRR4, PRR5,
PRRG2, PRSS16, PRSS53, PSD4, PSENEN, PSMB10, PTPN14, PTPRC, PTPRCAP, PTS, PUS10, PVR, PVRIG, PXK, PYCR2, PYGM, QTGAL, R3HDM4, RAB5A, RAB7A, RAB8A, RABGAP1L, RALGDS, RANBP9, RAP1GAP,
RAPGEF3, RASAL1, RASSF3, RASSF6, RBBP5, RBIS, RBM39, RBM45, RBM47, RBPMS, RBPMS2, RCAN3, REPIN1, RERE, REV3L, REX1BD, REXO4, RFTN1, RGL3, RGS16, RGS20, RGS3, RHBDD3, RHBDF2, RHEB,
RHEX, RIN3, RIPOR1, RIPOR2, RIPOR3, RMDN1, RNF11, RNF207, ROGDI, RPL27, RPL37, RPL37A, RPL38, RPL5, RPL7L1, RPS18, RPS7, RRAGB, RRAS2, RSBN1L, RSL24D1, RSPO1, RUNDC3A, S100A1, S100A13,
S100A4, SACK1G, SAFB, SALL2, SAMD11, SAMD4A, SAMSN1, SART1, SCAND1, SCARB1, SCD, SCNN1A, SCNN1D, SCRN1, SCYL1, SDC3, SDHAF3, SEC14L1, SEC14L2, SEC22C, SELL, SEMA3F, SEMA4B, SEMA6D, SEMA7A,
SEPTIN9, SERPINA1, SERPINH1, SERTAD2, SETD5, SF3A3, SF3B3, SFRP5, SFTA2, SGCA, SGK1, SH2B1, SH2D3C, SH3PXD2B, SH3TC1, SHANK1, SIAH2, SIGLEC14, SIGLEC5, SIGLEC6, SIRPB2, SIRT7, SLA, SLAMF8, SLC12A4,
SLC13A3, SLC1A6, SLC23A1, SLC25A1, SLC25A29, SLC25A42, SLC25A43, SLC26A11, SLC29A2, SLC29A3, SLC29A4, SLC2A1, SLC30A6, SLC35A5, SLC35B1, SLC35E2B, SLC38A10, SLC38A6, SLC39A1, SLC44A1, SLC51A, SLC5A5, SLC61A1, SLC6A12, SLC6A20,
SLC7A11, SLC8B1, SLCO2B1, SMAD6, SMAD7, SMAGP, SMCO4, SMG7, SMIM10L2A, SMIM10L2B, SMIM9, SMPD4, SND1, SNPH, SNUPN, SNX1, SNX21, SNX3, SNX8, SORL1, SP110, SP140, SPACA6, SPAG5, SPATA17,
SPATA2, SPC24, SPINT2, SPOCD1, SRBD1, SRC, SRCIN1, SS18L2, SSB, SSBP1, SSBP3, SSTR3, SSUH2, ST6GAL1, ST6GALNAC2, STAB2, STAM, STAMBPL1, STAP1, STARD10, STARD6, STIM1, STIM2, STIMATE, STK16,
STMP1, STN1, STRN, STRN3, STX6, STX8, SUB1, SUGCT, SULF1, SULT1C2, SULT2B1, SUMF1, SUPT5H, SYMPK, SYNPO, SYS1, SYT12, SYVN1, TACC2, TAF10, TAF12, TAOK3, TARS2, TAS2R14, TATDN3,
TBC1D1, TBC1D10A, TBC1D14, TBC1D22A, TBC1D23, TBCEL, TBX18, TCAP, TCF4, TCIRG1, TCN2, TESC, TEX19, TEX38, TG, TGFB1, TGM5, THEMIS2, THRAP3, THUMPD2, TICAM2, TIGD1, TIGD6, TIMM29, TIMP1,
TINAGL1, TIPE1, TJP3, TK2, TLE3, TLE5, TLR1, TLR4, TM6SF1, TMC8, TMED4, TMED7, TMEM100, TMEM139, TMEM14A, TMEM14B, TMEM186, TMEM242, TMEM254, TMEM273, TMEM37, TMEM40, TMEM54, TMEM62, TMEM63B,
TMEM87A, TMPRSS13, TMPRSS6, TMTC2, TNFSF18, TNNT2, TNRC6B, TOB2, TOR1AIP1, TPM4, TRAJ27, TRAJ28, TRAJ35, TRAPPC13, TRAPPC14, TRAPPC9, TRAV13-1, TREX2, TRIM16, TRIM23, TRIM69, TRIOBP, TRIP10, TRIP4, TRMT61A,
TRMU, TRPV3, TSC22D4, TSPAN16, TTC14, TTC16, TTC27, TTF2, TTYH3, TUBA4A, TUFM, TUSC1, TVP23B, TXNDC12, TXNIP, TXNRD1, TXNRD2, TYROBP, U2AF1L4, UACA, UBAC2, UBAP2L, UBC, UBD, UBE2A,
UBE2F, UBLCP1, UBP1, UBR4, UNC119, UNC13A, UPF3A, UQCC1, UQCRFS1, USHBP1, USP31, USP43, UTRN, VCP, VIPAS39, VOPP1, VPS13B, VPS25, VPS52, VRK3, VSTM2L, WDFY1, WDR11, WDR36, WDR62,
WDR83, WDR83OS, WFIKKN2, WHRN, WNT10A, WSCD1, WSCD2, XPO1, XPO6, XYLT1, YBEY, YIPF2, YJU2B, ZBTB20, ZBTB35, ZBTB38, ZBTB45, ZC3H12D, ZC3HAV1, ZDHHC12, ZDHHC24, ZMPSTE24, ZNF227, ZNF324, ZNF324B,
ZNF385A, ZNF391, ZNF398, ZNF425, ZNF473, ZNF486, ZNF573, ZNF581, ZNF600, ZNF611, ZNF74, ZNF749, ZNF770, ZNF775, ZNF799, ZNF808, ZSWIM3, ZSWIM4
